# embryonic cranial skeleton morphogenesis

Organism: Macaca mulatta
Source: Gene Ontology annotations
Aspect: biological process
Evidence codes: IEA electronic annotation

The process in which the anatomical structures of the cranial skeleton are generated and organized during the embryonic phase.

Genes annotated directly: involved in, IEA (5):
- EIF4A3 (eukaryotic translation initiation factor 4A3)
- FGFR2 (fibroblast growth factor receptor 2)
- IRX5 (iroquois homeobox 5)
- PDGFRA (platelet derived growth factor receptor alpha)
- TGFBR2 (transforming growth factor beta receptor 2)

Further genes annotated to more specific terms (4):
HOXA1, LHX1, MTHFD1L, NIPBL

Identifier: GO:0048701
Synonyms: embryonic cranium morphogenesis
Parent terms: is a embryonic skeletal system morphogenesis; part of cranial skeletal system development
Child terms with annotated genes: embryonic neurocranium morphogenesis (2); embryonic viscerocranium morphogenesis (3)
